Organism: Homo sapiens
Source: miEAA, NPInter precursor

microRNAs (6):
hsa-mir-181c, hsa-mir-181d, hsa-mir-206, hsa-mir-29c, hsa-mir-30c-1, hsa-mir-6807

microRNA set: NONHSAG004563
